Organism: Rattus norvegicus
Source: Enrichr library MoTrPAC 2023
Set type: genes responding to endurance training in rat tissues
Resource: https://motrpac-data.org/

Up-regulated or higher (14):
- AABR07034273.1
- Sc5d (sterol-C5-desaturase)
- Map1lc3a (microtubule-associated protein 1 light chain 3 alpha)
- Ckmt2 (creatine kinase, mitochondrial 2)
- Cox7a1 (cytochrome c oxidase subunit 7A1)
- Chchd3 (coiled-coil-helix-coiled-coil-helix domain containing 3)
- Lamb3 (laminin subunit beta 3)
- Ccdc9b (coiled-coil domain containing 9B)
- Rps15al4 (ribosomal protein S15A-like 4)
- Ca2 (carbonic anhydrase 2)
- Cycs (cytochrome c, somatic)
- Atp5mf (ATP synthase membrane subunit f)
- Aldh18a1 (aldehyde dehydrogenase 18 family, member A1)
- Ndufa6 (NADH:ubiquinone oxidoreductase subunit A6)

Down-regulated or lower (12):
Asb16, Bhlhe40, Ddx39b, Fbp2, Hhatl, Hjv, Kcnc1, Map3k7, Ms4a6bl1, Sema6c, Spacdr, Trib2

Set: T55-Gastrocnemius Male 4W
